# DMAP1 (DNA methyltransferase 1 associated protein 1)

Organism: Homo sapiens
Source: TFLink, small-scale evidence

Targets (4):
- CDKN1A (cyclin dependent kinase inhibitor 1A): chromatin immunoprecipitation assay, inferred by curator [GTRD, TRRUST]; PMID 27924024, 29087512, 24559687
- DNMT1 (DNA methyltransferase 1): inferred by curator [TRRUST]; PMID 20864525, 29087512
- ATM (ATM serine/threonine kinase): chromatin immunoprecipitation assay, inferred by curator [GTRD, TRRUST]; PMID 23318425, 29087512, 27924024
- BAX (BCL2 associated X, apoptosis regulator): chromatin immunoprecipitation assay, inferred by curator [GTRD, TRRUST]; PMID 27924024, 29087512, 24559687
